GO0032784 regulation of dna dependent transcription elongation
Homo sapiens, miEAA, miRWalk GO mature

microRNAs (22):
hsa-miR-1-3p, hsa-miR-10a-5p, hsa-miR-124-3p, hsa-miR-125b-5p, hsa-miR-149-5p, hsa-miR-155-5p, hsa-miR-17-5p, hsa-miR-186-5p, hsa-miR-18a-5p, hsa-miR-19b-3p, hsa-miR-20a-5p, hsa-miR-21-5p, hsa-miR-24-3p, hsa-miR-25-3p, hsa-miR-26b-5p, hsa-miR-331-3p, hsa-miR-335-5p, hsa-miR-497-5p, hsa-miR-615-3p, hsa-miR-652-3p, hsa-miR-760, hsa-miR-877-3p
